Organism: Homo sapiens
Source: Enrichr library ProteomicsDB 2020
Set type: proteins with high abundance in a cell line or tissue by mass spectrometry
Resource: https://www.proteomicsdb.org/

Genes (194):
ADARB1, FAAP100, SPDL1, CAND2, RPL32, RPL5, MPLKIP, CRK, TNRC6C, RPS27A, CSPP1, PA2G4, CCDC33, LRRC14, NOSIP, LATS1, CKS1B, SYNCRIP, LRRC42, EEF1D, RBP7, RBM4B, ARHGAP39, OGFRL1, NXT1,
DNAJB4, HOMER3, CASZ1, TMSB10, PLEKHG4, REST, UNG, ZNF346, CEP170, RPP25, WWC1, TK1, PNMA1, RPL22, TBX3, DST, UAP1, ZNF280C, EPC1, GTF2IRD1, SKP2, TRAF7, SREBF2, ADAT1, EIF3G,
PHF21A, ARHGEF17, FAM168A, FBXO28, MATN2, PTAR1, DBN1, RGL2, MANSC1, IL18, TRERF1, ZYG11B, BCOR, TNRC18, PIN1, FRMD6, WDR47, FHL2, CKS2, PM20D2, SAC3D1, BIRC5, ALKBH8, PDLIM3, CORO1C,
ADK, FOSL1, CINP, CASP2, DSP, LARP6, PRTFDC1, SMAD5, CDC25C, EEF1G, RAI14, HNRNPA1, SECISBP2, CDC42EP1, SMYD4, ANKFY1, PHF12, CCND1, TRIO, NCAPH2, SH3BP5L, MSRB3, PSMA5, LMTK2, TUBA1C,
ZNF618, APBB1, LYST, SPA17, POLI, KDM6A, PLXNA2, SUFU, PPP1R11, PIBF1, C2orf76, MTX3, AJUBA, ZFAND3, PWP1, MED11, EZR, ADAMTS1, ZBTB2, HS2ST1, ZHX3, NSFL1C, NCOA2, ANLN, ARL2BP,
RPL18, TAX1BP3, CLIC4, SNX14, AHDC1, EVI5, YWHAE, PSRC1, TSPYL5, ANKRD39, EIF2S1, RPL4, AMOTL2, PPME1, INA, CCDC82, TTC21B, RASAL2, BCAR3, JUN, NDEL1, MATR3, C19orf33, SNRPD2, FBXL6,
NOTCH2, CAP2, FABP5, UCHL1, SOWAHC, EIF4EBP1, TPCN1, CHORDC1, ACTN1, DUS3L, OSBPL11, METTL2A, E2F3, CNN3, TUBB6, ARHGAP23, RAD51AP1, ANAPC13, SNX16, TP53BP2, PSME3, STMN1, SEPTIN3, IMPDH2, PPP1CC,
STXBP6, PHLDA2, MPRIP, SEMA3C, LRIF1, FCER1G, CNOT4, DFFA, PLCB4, RUFY2, USP40, TXNDC9, FLNC, BARD1, STARD13, TUFT1, ITGB8, SMURF2, VPS26A

Gene set: Ovary OVCAR-8 BTO:0003054 OVCAR8 NCI60
